# Perlman syndrome

Organism: Rattus norvegicus
Source: Alliance of Genome Resources disease annotations
Evidence codes: IEA electronic annotation

A syndrome characterized by polyhydramnios with neonatal macrosomia, nephromegaly, distinctive facial appearance, renal dysplasia, nephroblastomatosis, and predisposition to Wilms tumor. It shows similarities to Beckwith-Wiedemann syndrome.

Associated genes (1):
- Dis3l2 (DIS3-like 3'-5' exoribonuclease 2): implicated via orthology, IEA based on DIS3L2 (Hsa), Dis3l2 (Dme), Dis3l2 (Mmu)

Identifier: DOID:0060476
Synonyms: DIS3L2-RELATED CONDITION; nephroblastomatosis, fetal ascites, macrosomia and Wilms tumor; nephroblastomatosis - fetal ascites - macrosomia - Wilms tumor; PRLMNS; renal hamartomas, nephroblastomatosis, and fetal gigantism
Parent terms: is a nephroblastoma; is a syndrome; is a Fetal Macrosomia
